Organism: Danio rerio
Source: FishEnrichr library GO Biological Process GeneRIF Predicted zscore
Set type: genes predicted for the term from their co-expression with genes already linked to it

Genes (77):
sparc creb3l2 olig2 itgb1a meis1b mmp14b dpt vclb itga8 mmp2 kremen1 adgra2 klf4 qki2 boc gfi1aa smyhc1 col4a5 notch3 lrp5 inhbb fgfr2 myo18aa col18a1a lamb1a
s100s svep1 myo6b cdh2 jag1b atoh1a fn1a cavin1b fras1 mmp14a pax2a mmp15a fbn3 fgf10a sox9a pdgfrb thbs4b cldnk col1a1b six1b quob erbb3a rbm24a piezo1 slc17a8
hspg2 pcsk5a erbb2 mdka aldh1a3 tgfb1a ptch1 fgf10b sfrp2 tbx2b sox21a cdon col1a1a adgrg6 col1a2 hapln1a col12a1a sptan1 cav1 vwa2 fscn2b ltbp3 hmcn2 col4a6 lum
and1 col2a1b

Set: collagen catabolic process (GO:0030574)
